pyridoxal 5'-phosphate biosynthetic process
Candida parapsilosis CDC317, Gene Ontology annotations

The chemical reactions and pathways resulting in the formation of pyridoxal phosphate, pyridoxal phosphorylated at the hydroxymethyl group of C-5, the active form of vitamin B6.

Identifier: GO:0042823
Synonyms: active vitamin B6 biosynthesis; active vitamin B6 biosynthetic process; pyridoxal phosphate anabolism; pyridoxal phosphate biosynthesis; pyridoxal phosphate formation; pyridoxal phosphate synthesis
Parent terms: is a vitamin B6 biosynthetic process; is a pyridoxal 5'-phosphate metabolic process; is a aldehyde biosynthetic process; is a organophosphate biosynthetic process
Child terms with annotated genes: pyridoxal 5'-phosphate salvage (2)
Aspect: biological process
Evidence codes: IEA electronic annotation

Genes annotated directly (2):
- SNO1 (putative pyridoxal 5'-phosphate synthase): acts upstream of or within, IEA
- SNZ1 (pyridoxine biosynthesis protein): acts upstream of or within, IEA

Further genes annotated to more specific terms (2):
- BUD16 (putative pyridoxal kinase)
- CPAR2_602630 (putative pyridoxal kinase)
